microRNA: gga-miR-6691-5p
Species: Gallus gallus
Database: miRDB v6.0
Method: targets predicted by MirTarget, scored from 50 to 100; a score above 80 is most likely real

Predicted targets, score 80 to 90 (45):
- CGGBP1 (CGG triplet repeat binding protein 1)
- CCDC181 (coiled-coil domain containing 181)
- UTRN (utrophin)
- FCHO2 (FCH domain only 2)
- HSPA9 (heat shock protein family A (Hsp70) member 9)
- TRAPPC2 (trafficking protein particle complex 2)
- MAN2A1 (mannosidase alpha class 2A member 1)
- RAB1B (RAB1B, member RAS oncogene family)
- SAR1B (secretion associated Ras related GTPase 1B)
- PI4KA (phosphatidylinositol 4-kinase alpha)
- C2orf49 (C2orf49 homolog)
- HECTD1 (HECT domain E3 ubiquitin protein ligase 1)
- ZC3H14 (zinc finger CCCH-type containing 14)
- GRIA1 (glutamate ionotropic receptor AMPA type subunit 1)
- OSGIN2 (oxidative stress induced growth inhibitor family member 2)
- INO80D (INO80 complex subunit D)
- NFIB (nuclear factor I B)
- SLMAP (sarcolemma associated protein)
- CUL4B (cullin 4B)
- GPR50 (G protein-coupled receptor 50)
- FREM2 (FRAS1 related extracellular matrix protein 2)
- CCDC66 (coiled-coil domain containing 66)
- IL1RAPL2 (interleukin 1 receptor accessory protein like 2)
- ACPP (acid phosphatase, prostate)
- CHGB (chromogranin B)
- TRPS1 (transcriptional repressor GATA binding 1)
- MGEA5 (meningioma expressed antigen 5 (hyaluronidase))
- MFSD4A (major facilitator superfamily domain containing 4A)
- FAM159A (family with sequence similarity 159 member A)
- NUFIP1 (NUFIP1, FMR1 interacting protein 1)
- CHDH (choline dehydrogenase)
- RIMS2 (regulating synaptic membrane exocytosis 2)
- IPO7 (importin 7)
- MYOD1 (myogenic differentiation 1)
- C16orf96 (chromosome 16 open reading frame 96)
- PPM1L (protein phosphatase, Mg2+/Mn2+ dependent 1L)
- FBXL5 (F-box and leucine rich repeat protein 5)
- APIP (APAF1 interacting protein)
- FUT9 (fucosyltransferase 9)
- GYG1 (glycogenin 1)
- MVK (mevalonate kinase)
- CREBBP (CREB binding protein)
- RHOT1 (ras homolog family member T1)
- SUSD4 (sushi domain containing 4)
- FBXO9 (F-box protein 9)

Predicted targets, score 90 to 100 (31):
EDARADD HDAC9 ARL16 EML4 FTL RNF19A CNIH1 CAPZB UBR7 TTC37 HCN1 EP300 SATB1 RARB SSBP3 LARS KCNN2 XKR6 SEMA6D PARD3 ACAT2 CREM LOC418667 VEGFC CCSER1
WHSC1 INSYN2B SOCS6 TWSG1 NOTO ZFAND6

Transcript models since retired from RefSeq, score 80 or more (62):
XM_003641358 XM_004940362 XM_004949386 XM_015275850 XM_015278639 XM_015279534 XM_015279884 XM_015280077 XM_015280079 XM_015280081 XM_015280082 XM_015281313 XM_015282841 XM_015282842 XM_015282946 XM_015282969 XM_015282980 XM_015282981 XM_015282982 XM_015283042 XM_015286041 XM_015287610 XM_015287611 XM_015287612 XM_015288399
XM_015289489 XM_015291688 XM_015291689 XM_015291691 XM_015291937 XM_015291940 XM_015291941 XM_015291942 XM_015291943 XM_015291944 XM_015291945 XM_015291947 XM_015291998 XM_015293018 XM_015293019 XM_015293020 XM_015293022 XM_015293023 XM_015293025 XM_015293026 XM_015293027 XM_015293028 XM_015293030 XM_015293032 XM_015293033
XM_015293034 XM_015293035 XM_015293036 XM_015293037 XM_015293038 XM_015293039 XM_015293756 XM_015293918 XM_015297543 XM_015297545 XM_015297546 XM_015297802
